Organism: Homo sapiens
Source: miEAA, miRTarBase mature

microRNAs (91):
hsa-miR-124-3p, hsa-miR-128-3p, hsa-miR-1297, hsa-miR-1324, hsa-miR-1827, hsa-miR-186-5p, hsa-miR-1910-3p, hsa-miR-19a-3p, hsa-miR-19b-3p, hsa-miR-202-3p, hsa-miR-216a-3p, hsa-miR-26a-5p, hsa-miR-26b-5p, hsa-miR-29b-2-5p, hsa-miR-30c-5p, hsa-miR-3121-3p, hsa-miR-3130-5p, hsa-miR-3133, hsa-miR-3157-5p, hsa-miR-3163, hsa-miR-3184-3p, hsa-miR-323a-3p, hsa-miR-34a-3p, hsa-miR-3617-5p, hsa-miR-3622a-5p,
hsa-miR-3622b-5p, hsa-miR-3681-3p, hsa-miR-3714, hsa-miR-3942-3p, hsa-miR-3973, hsa-miR-4282, hsa-miR-4318, hsa-miR-4423-3p, hsa-miR-4465, hsa-miR-4476, hsa-miR-4477b, hsa-miR-4482-5p, hsa-miR-4649-3p, hsa-miR-4691-3p, hsa-miR-4693-5p, hsa-miR-4722-5p, hsa-miR-4753-5p, hsa-miR-4768-3p, hsa-miR-4781-3p, hsa-miR-506-3p, hsa-miR-513c-5p, hsa-miR-514b-5p, hsa-miR-5197-5p, hsa-miR-548a-5p, hsa-miR-548ab,
hsa-miR-548ad-5p, hsa-miR-548ae-5p, hsa-miR-548ak, hsa-miR-548am-5p, hsa-miR-548ap-5p, hsa-miR-548aq-5p, hsa-miR-548ar-5p, hsa-miR-548as-5p, hsa-miR-548au-5p, hsa-miR-548ay-5p, hsa-miR-548b-5p, hsa-miR-548bb-5p, hsa-miR-548c-3p, hsa-miR-548c-5p, hsa-miR-548d-5p, hsa-miR-548h-5p, hsa-miR-548i, hsa-miR-548j-5p, hsa-miR-548o-5p, hsa-miR-548w, hsa-miR-548y, hsa-miR-5571-5p, hsa-miR-5582-5p, hsa-miR-559, hsa-miR-5697,
hsa-miR-583, hsa-miR-605-3p, hsa-miR-606, hsa-miR-6125, hsa-miR-615-3p, hsa-miR-633, hsa-miR-641, hsa-miR-6511a-5p, hsa-miR-6808-5p, hsa-miR-6876-5p, hsa-miR-6893-5p, hsa-miR-7-5p, hsa-miR-7856-5p, hsa-miR-8069, hsa-miR-892a, hsa-miR-940

microRNA set: SDE2
